# hsa-miR-92a-3p (part 1 of 3)

Organism: Homo sapiens
Source: DIANA-TarBase v9

Targets supported by CLASH (17):
AXIN1, CES2, CHCHD5, ELOF1, GCHFR, LRRC27, MAP4, MYH2, ORC6, OTUD6A, PSMG3, SCD5, SMAP2, STK25, TUBB2B, ZNF420, ZNF687

Targets supported by CLASH, Chimeric fragments, HITS-CLIP, Luciferase Reporter Assay, PAR-CLIP (1):
- HIPK1 (homeodomain interacting protein kinase 1)

Targets supported by CLASH, Chimeric fragments, HITS-CLIP, PAR-CLIP (1):
POGZ

Targets supported by CLASH, Chimeric fragments, HITS-CLIP, PAR-CLIP, qCLASH (3):
ZNF503, ZNF703, WDR26

Targets supported by CLASH, HITS-CLIP (9):
CEP85 TIMCC SYNPR RSPRY1 BTBD7 KLHL3 RECQL GOLIM4 MAPK9

Targets supported by CLASH, HITS-CLIP, Luciferase Reporter Assay, PAR-CLIP (1):
- OSBPL8 (oxysterol binding protein like 8)

Targets supported by CLASH, HITS-CLIP, Luciferase Reporter Assay, PAR-CLIP, qPCR (1):
MAPRE1

Targets supported by CLASH, HITS-CLIP, PAR-CLIP (18):
AAGAB, ACAT2, ACTB, DCAF12, ENO1, ESD, GABPA, GTF3C2, IARS2, ITPR3, NRXN3, RASA1, RFFL, SERINC1, SERTAD3, SLC20A1, UGDH, WIPF2

Targets supported by CLASH, HITS-CLIP, PAR-CLIP, qCLASH (23):
CDK9 CREB3L2 DCP2 DDX17 DHX8 DNAJB12 EGR1 EIF4A2 FAU H2AC6 HSP90B1 HSPA8 LDLR LURAP1L MACF1 MYO1C NOTCH1 PKDCC PRPF8 SCD SMC1A SRPRA TMEM33

Targets supported by CLASH, HITS-CLIP, PAR-CLIP, qCLASH, qPCR (1):
- RBM10 (RNA binding motif protein 10)

Targets supported by CLASH, HITS-CLIP, PAR-CLIP, qPCR (1):
RORA

Targets supported by CLASH, HITS-CLIP, qCLASH (3):
CPLANE1, RPS8, ALDH9A1

Targets supported by CLASH, Luciferase Reporter Assay (1):
- OSBPL2 (oxysterol binding protein like 2)

Targets supported by CLASH, PAR-CLIP (3):
- TUSC2 (tumor suppressor 2, mitochondrial calcium regulator)
- KCTD7 (potassium channel tetramerization domain containing 7)
- THUMPD1 (THUMP domain 1 NAT10 acetyltransferase adaptor)

Targets supported by CLASH, PAR-CLIP, qCLASH (4):
EARS2 KCTD5 LMNB2 U2AF2

Targets supported by CLASH, qCLASH (7):
CBX2, TGFA, PA2G4, PRC1, H4C3, SAP30BP, MCM3

Targets supported by Chimeric fragments (24):
NKAPD1 RAD1 NSMCE3 ZNF620 LONP1 PPIA ARAF MANBAL SNRPB CCDC51 MEPCE TSR2 DTWD1 MCUB CDCA4 ZIK1 ZCCHC9 EPN1 RNF187 ZNF829 BTG3 TRIP10 ZNF701 PDCD2

Targets supported by Chimeric fragments, HITS-CLIP (36):
JOSD1, ELAVL2, CPNE1, GLCE, RAVER2, CERT1, PHF3, SPRED1, ADAMTS1, OTUD6B, MATR3, TMEM200C, NCAPD3, NOM1, MAT2B, ZNF792, BCDIN3D, E2F5, EIF5B, TOGARAM1, COPB2, RPRM, FKBP1A, ANO8, RPGR,
FCHSD2, RFX1, TMED3, MASTL, ATP2B1, ZNF587, NUDT19, ARMH3, NUP214, OXCT1, ZBTB18

Targets supported by Chimeric fragments, HITS-CLIP, Microarrays, PAR-CLIP (2):
DNAJB9 PLEKHA1

Targets supported by Chimeric fragments, HITS-CLIP, PAR-CLIP (115):
- KMT5B (lysine methyltransferase 5B)
- RHOBTB3 (Rho related BTB domain containing 3)
- MTMR4 (myotubularin related protein 4)
- SLC39A6 (solute carrier family 39 member 6)
- PNP (purine nucleoside phosphorylase)
- OTUD3 (OTU deubiquitinase 3)
- UBE2G1 (ubiquitin conjugating enzyme E2 G1)
- FAR1 (fatty acyl-CoA reductase 1)
- LPP (LIM domain containing preferred translocation partner in lipoma)
- GUCY1A1 (guanylate cyclase 1 soluble subunit alpha 1)
- SYNJ1 (synaptojanin 1)
- THRAP3 (thyroid hormone receptor associated protein 3)
- ATF1 (activating transcription factor 1)
- MBIP (MAP3K12 binding inhibitory protein 1)
- TNRC6C (trinucleotide repeat containing adaptor 6C)
- DEK (DEK proto-oncogene)
- LGR4 (leucine rich repeat containing G protein-coupled receptor 4)
- C19orf12 (chromosome 19 open reading frame 12)
- MOAP1 (modulator of apoptosis 1)
- ANKRD12 (ankyrin repeat domain 12)
- FYN (FYN proto-oncogene, Src family tyrosine kinase)
- NEK7 (NIMA related kinase 7)
- YIPF5 (Yip1 domain family member 5)
- PSMD14 (proteasome 26S subunit, non-ATPase 14)
- SEC24A (SEC24 homolog A, COPII component)
- KBTBD8 (kelch repeat and BTB domain containing 8)
- SMAD5 (SMAD family member 5)
- PTGFRN (prostaglandin F2 receptor inhibitor)
- ASH1L (ASH1 like histone lysine methyltransferase)
- ADRB1 (adrenoceptor beta 1)
- KPNA5 (karyopherin subunit alpha 5)
- TIPIN (TIMELESS interacting protein)
- VPS26A (VPS26 retromer complex component A)
- C5orf24 (chromosome 5 open reading frame 24)
- MAD2L1 (mitotic arrest deficient 2 like 1)
- ATXN1 (ataxin 1)
- RNF41 (ring finger protein 41)
- LATS1 (large tumor suppressor kinase 1)
- ELK4 (ETS transcription factor ELK4)
- CCNJ (cyclin J)
- FZR1 (fizzy and cell division cycle 20 related 1)
- CBX5 (chromobox 5)
- NIN (ninein)
- CPSF7 (cleavage and polyadenylation specific factor 7)
- KLHL15 (kelch like family member 15)
- APP (amyloid beta precursor protein)
- CCT8 (chaperonin containing TCP1 subunit 8)
- ARF1 (ARF GTPase 1)
- NABP2 (nucleic acid binding protein 2)
- XPO4 (exportin 4)
- CDKN1A (cyclin dependent kinase inhibitor 1A)
- CPSF6 (cleavage and polyadenylation specific factor 6)
- SYDE2 (synapse defective Rho GTPase homolog 2)
- LAPTM4A (lysosomal protein transmembrane 4 alpha)
- TRIAP1 (TP53 regulated inhibitor of apoptosis 1)
- GEMIN2 (gem nuclear organelle associated protein 2)
- RABGAP1L (RAB GTPase activating protein 1 like)
- MIA3 (MIA SH3 domain ER export factor 3)
- AP2B1 (adaptor related protein complex 2 subunit beta 1)
- TMEM25 (transmembrane protein 25)
- MBNL1 (muscleblind like splicing regulator 1)
- PTGES2 (prostaglandin E synthase 2)
- CCND2 (cyclin D2)
- UVRAG (UV radiation resistance associated)
- RPS14 (ribosomal protein S14)
- ATL2 (atlastin GTPase 2)
- TMEM267 (transmembrane protein 267)
- HIVEP1 (HIVEP zinc finger 1)
- HNRNPDL (heterogeneous nuclear ribonucleoprotein D like)
- DYNC2LI1 (dynein cytoplasmic 2 light intermediate chain 1)
- CDC5L (cell division cycle 5 like)
- SESN3 (sestrin 3)
- MORC3 (MORC family CW-type zinc finger 3)
- SPIN1 (spindlin 1)
- NEFL (neurofilament light chain)
- TGFBR1 (transforming growth factor beta receptor 1)
- STYX (serine/threonine/tyrosine interacting protein)
- YTHDF3 (YTH N6-methyladenosine RNA binding protein F3)
- KIAA0232 (KIAA0232)
- RIF1 (replication timing regulatory factor 1)
- ARK2N (arkadia (RNF111) N-terminal like PKA signaling regulator 2N)
- VANGL1 (VANGL planar cell polarity protein 1)
- FUT8 (fucosyltransferase 8)
- FAM241A (family with sequence similarity 241 member A)
- LHFPL2 (LHFPL tetraspan subfamily member 2)
- LPGAT1 (lysophosphatidylglycerol acyltransferase 1)
- ARL6IP1 (ARL6 interacting reticulophagy regulator 1)
- FHL2 (four and a half LIM domains 2)
- CDC42SE1 (CDC42 small effector 1)
- MRRF (mitochondrial ribosome recycling factor)
- SMU1 (SMU1 DNA replication regulator and spliceosomal factor)
- ITPR1 (inositol 1,4,5-trisphosphate receptor type 1)
- FOXN3 (forkhead box N3)
- ASPM (assembly factor for spindle microtubules)
- QSER1 (glutamine and serine rich 1)
- IL10RB (interleukin 10 receptor subunit beta)
- ZBTB2 (zinc finger and BTB domain containing 2)
- SLC9A7 (solute carrier family 9 member A7)
- SURF4 (surfeit 4)
- CELF1 (CUGBP Elav-like family member 1)
- VMA21 (vacuolar ATPase assembly factor VMA21)
- FOXN2 (forkhead box N2)
- MAPK8 (mitogen-activated protein kinase 8)
- DNAJA1 (DnaJ heat shock protein family (Hsp40) member A1)
- GPR180 (G protein-coupled receptor 180)
- UBE2Z (ubiquitin conjugating enzyme E2 Z)
- SUB1 (SUB1 regulator of transcription)
- E2F3 (E2F transcription factor 3)
- VEZT (vezatin, adherens junctions transmembrane protein)
- RFX7 (regulatory factor X7)
- CDK5R1 (cyclin dependent kinase 5 regulatory subunit 1)
- FIGNL1 (fidgetin like 1)
- DDHD2 (DDHD domain containing 2)
- MFF (mitochondrial fission factor)
- CANX (calnexin)

Targets supported by Chimeric fragments, HITS-CLIP, PAR-CLIP, qCLASH (81):
- ADM (adrenomedullin)
- ANP32E (acidic nuclear phosphoprotein 32 family member E)
- ARPP19 (cAMP regulated phosphoprotein 19)
- B4GALT6 (beta-1,4-galactosyltransferase 6)
- BCAT1 (branched chain amino acid transaminase 1)
- BCL2L11 (BCL2 like 11)
- CAND1 (cullin associated and neddylation dissociated 1)
- CCND1 (cyclin D1)
- CDC27 (cell division cycle 27)
- CEP135 (centrosomal protein 135)
- COG3 (component of oligomeric golgi complex 3)
- CRKL (CRK like proto-oncogene, adaptor protein)
- CSNK1D (casein kinase 1 delta)
- DCUN1D1 (defective in cullin neddylation 1 domain containing 1)
- DDI2 (DDI proteasomal shuttling factor 2)
- DDX3X (DEAD-box helicase 3 X-linked)
- DTL (denticleless E3 ubiquitin protein ligase adapter)
- DUSP5 (dual specificity phosphatase 5)
- E2F7 (E2F transcription factor 7)
- EID2B (EP300 interacting inhibitor of differentiation 2B)
- EIF4G2 (eukaryotic translation initiation factor 4 gamma 2)
- EIF5 (eukaryotic translation initiation factor 5)
- ERCC3 (ERCC excision repair 3, TFIIH core complex helicase subunit)
- ETFA (electron transfer flavoprotein subunit alpha)
- EXOC8 (exocyst complex component 8)
- FEM1B (fem-1 homolog B)
- FOXA1 (forkhead box A1)
- GATA6 (GATA binding protein 6)
- GNAI3 (G protein subunit alpha i3)
- HCFC1 (host cell factor C1)
- HCN2 (hyperpolarization activated cyclic nucleotide gated potassium and sodium channel 2)
- HJURP (Holliday junction recognition protein)
- INSIG1 (insulin induced gene 1)
- INTS15 (integrator complex subunit 15)
- ITGA6 (integrin subunit alpha 6)
- ITPRID2 (ITPR interacting domain containing 2)
- JMY (junction mediating and regulatory protein, p53 cofactor)
- KIF5B (kinesin family member 5B)
- KLF6 (KLF transcription factor 6)
- MAP2K4 (mitogen-activated protein kinase kinase 4)
- MCL1 (MCL1 apoptosis regulator, BCL2 family member)
- MDM2 (MDM2 proto-oncogene)
- MKI67 (marker of proliferation Ki-67)
- NF2 (NF2, moesin-ezrin-radixin like (MERLIN) tumor suppressor)
- NUP43 (nucleoporin 43)
- OAZ1 (ornithine decarboxylase antizyme 1)
- PANK3 (pantothenate kinase 3)
- PDHB (pyruvate dehydrogenase E1 subunit beta)
- PHF13 (PHD finger protein 13)
- PITX1 (paired like homeodomain 1)
- PSMB6 (proteasome 20S subunit beta 6)
- PTBP1 (polypyrimidine tract binding protein 1)
- RABEP1 (rabaptin, RAB GTPase binding effector protein 1)
- RARS1 (arginyl-tRNA synthetase 1)
- RHPN2 (rhophilin Rho GTPase binding protein 2)
- SART3 (spliceosome associated factor 3, U4/U6 recycling protein)
- SLBP (stem-loop histone mRNA binding protein)
- SLC11A2 (solute carrier family 11 member 2)
- SLC19A2 (solute carrier family 19 member 2)
- SLC38A2 (solute carrier family 38 member 2)
- SMG1 (SMG1 nonsense mediated mRNA decay associated PI3K related kinase)
- SOX4 (SRY-box transcription factor 4)
- SPRYD4 (SPRY domain containing 4)
- TENT4B (terminal nucleotidyltransferase 4B)
- TMF1 (TATA element modulatory factor 1)
- TRIM36 (tripartite motif containing 36)
- TSC22D2 (TSC22 domain family member 2)
- TTC9 (tetratricopeptide repeat domain 9)
- UBE2Q2 (ubiquitin conjugating enzyme E2 Q2)
- UBE2W (ubiquitin conjugating enzyme E2 W)
- UBR1 (ubiquitin protein ligase E3 component n-recognin 1)
- UBXN4 (UBX domain protein 4)
- VHL (von Hippel-Lindau tumor suppressor)
- VPS4B (vacuolar protein sorting 4 homolog B)
- WAC (WW domain containing adaptor with coiled-coil)
- WEE1 (WEE1 G2 checkpoint kinase)
- YWHAE (tyrosine 3-monooxygenase/tryptophan 5-monooxygenase activation protein epsilon)
- ZCCHC14 (zinc finger CCHC-type containing 14)
- ZFYVE21 (zinc finger FYVE-type containing 21)
- ZNF264 (zinc finger protein 264)
- ZNF431 (zinc finger protein 431)

Targets supported by Chimeric fragments, HITS-CLIP, PAR-CLIP, qCLASH, qPCR (1):
- PCMTD1 (protein-L-isoaspartate (D-aspartate) O-methyltransferase domain containing 1)

Targets supported by Chimeric fragments, HITS-CLIP, PAR-CLIP, qPCR (1):
- TANC2 (tetratricopeptide repeat, ankyrin repeat and coiled-coil containing 2)

Targets supported by Chimeric fragments, HITS-CLIP, qCLASH (26):
ACTR2, APH1B, CNTNAP2, ELL3, GABARAPL2, GIGYF1, GNAQ, OGA, PCNP, PPP3CB, SAMD8, SBDS, SHMT2, SMAD7, SRP68, TMEM170A, TMEM222, TUBGCP4, UCHL5, UHMK1, USP25, XPNPEP3, ZCCHC3, ZFR, ZFTA,
ZNF382

Targets supported by Chimeric fragments, PAR-CLIP (14):
CDKN1B CLN8 CREB5 CRK DUSP12 ESF1 HOXA9 ITPKB MRPL19 RPL27A RPL30 SERTAD2 SNRK TMED7-TICAM2

Targets supported by Chimeric fragments, PAR-CLIP, qCLASH (6):
ZXDA B4GALT5 MCOLN2 EPHB4 RRS1 RLIG1

Targets supported by Chimeric fragments, qCLASH (6):
- HMGN2 (high mobility group nucleosomal binding domain 2)
- SMARCD2 (SWI/SNF related BAF chromatin remodeling complex subunit D2)
- WDR54 (WD repeat domain 54)
- STK26 (serine/threonine kinase 26)
- BLOC1S2 (biogenesis of lysosomal organelles complex 1 subunit 2)
- MARCHF9 (membrane associated ring-CH-type finger 9)

Targets supported by HITS-CLIP (3687):
A1CF, A2M, AAAS, AASDH, AASS, ABAT, ABCA3, ABCA5, ABCA8, ABCB1, ABCB6, ABCB7, ABCC4, ABCC5, ABCC9, ABCD3, ABCF2-H2BK1, ABCG1, ABHD14B, ABHD17B, ABHD18, ABHD3, ABI3BP, ABLIM1, ABLIM3,
ABRACL, ABRAXAS2, ABT1, ABTB1, ABTB2, ABTB3, AC079447.1, ACAA2, ACACB, ACAD10, ACAP3, ACAT1, ACBD5, ACBD7, ACER3, ACLY, ACO1, ACO2, ACOT13, ACP1, ACP3, ACSF3, ACSL5, ACSL6, ACSS1,
ACTC1, ACTN2, ACTR3, ACTR8, ACVR1C, ACVRL1, ADAM12, ADAM17, ADAM23, ADAM32, ADAMTS12, ADAMTS19, ADAMTS4, ADAMTS5, ADAMTS8, ADAP2, ADARB1, ADARB2, ADCY1, ADCY5, ADCY6, ADCYAP1, ADCYAP1R1, ADGRB3, ADGRF1,
ADGRG1, ADGRL1, ADGRL2, ADGRL3, ADI1, ADORA2B, ADRA2A, ADSL, AEBP1, AFAP1, AFF3, AFP, AFTPH, AGA, AGAP2, AGK, AGL, AGO1, AGPAT3, AGPAT4, AHI1, AIF1L, AIG1, AIMP2, AIP,
AIRIM, AJAP1, AK1, AK5, AKAIN1, AKAP6, AKAP7, AKAP9, AKR7A2, AKT2, AKTIP, ALCAM, ALDH18A1, ALDH1L2, ALDH6A1, ALDH7A1, ALDOA, ALG10B, ALG13, ALKAL2, ALPL, AMIGO2, AMMECR1L, AMN1, AMOT,
AMPD1, AMPH, ANAPC4, ANGEL1, ANGPTL1, ANK1, ANK2, ANK3, ANKHD1, ANKMY2, ANKRD16, ANKRD28, ANKRD39, ANKRD42, ANKRD49, ANKRD63, ANKS1B, ANO3, ANO6, ANOS1, ANP32A, ANXA11, ANXA6, AP1B1, AP2A1,
AP3S1, AP4E1, AP5B1, AP5M1, APBA2, APBB2, APC2, APCDD1, APIP, APLF, APOB, APOE, APOO, APOOL, APPBP2, AQP4, AQR, ARAP1, ARAP2, ARB2A, ARFGAP2, ARFGAP3, ARHGAP24, ARHGAP29, ARHGAP30,
ARHGAP31, ARHGAP32, ARHGAP39, ARHGAP42, ARHGEF10, ARHGEF10L, ARHGEF19, ARHGEF26, ARHGEF3, ARHGEF38, ARHGEF40, ARHGEF7, ARID4A, ARL1, ARL14EP, ARL15, ARL16, ARL2BP, ARL5A, ARL6IP5, ARL8A, ARLN, ARMC6, ARMC8, ARMCX3,
ARNT2, ARPC3, ARPC4-TTLL3, ARPIN-AP3S2, ARPP21, ARRB1, ARSD, ARSG, ARSI, ARSK, ARV1, ARX, ASB1, ASB13, ASB3, ASB7, ASCC1, ASCL1, ASNS, ASPN, ASTN1, ATAD1, ATE1, ATF6, ATF7,
ATF7-NPFF, ATG14, ATG2A, ATG3, ATG4B, ATG4C, ATG7, ATIC, ATL1, ATP11A, ATP11B, ATP11C, ATP13A4, ATP1A2, ATP1A3, ATP2A3, ATP2B3, ATP5F1D, ATP5MF-PTCD1, ATP5MJ, ATP5PO, ATP6AP1, ATP6AP2, ATP6V0A1, ATP6V0A2,
ATP6V0A4, ATP6V0B, ATP6V0C, ATP6V1G2, ATP6V1G2-DDX39B, ATP7A, ATP8A2, ATP8B2, ATP9A, ATP9B, ATPAF1, ATRNL1, ATXN2, ATXN7, AUH, AUTS2, AZIN2, B3GALNT1, B3GALT1, B3GALT9, B3GAT1, B4GALT2, B4GALT4, B4GAT1, BAALC,
BACH2, BAIAP2, BAIAP3, BARD1, BARX2, BBIP1, BBS1, BBS2, BBS4, BBS5, BBS7, BCAR3, BCAS1, BCAS2, BCKDHA, BCL10, BCL2, BCL2L2, BCL2L2-PABPN1, BCL6, BCL7A, BCLAF1, BCO2, BCOR, BEND6,
BEND7, BET1, BEX5, BHLHE41, BHMT2, BICRA, BICRAL, BIN3, BIRC2, BIVM-ERCC5, BKGD, BLACAT1, BLM, BLMH, BLNK, BLOC1S5, BLOC1S5-TXNDC5, BLVRA, BMAL1, BMERB1, BMP1, BMP4, BOD1L1, BPHL, BRCA2,
BRD10, BRD3, BRD3OS, BRD8, BRF2, BRINP1, BRIP1, BRME1, BROX, BRPF3, BSG, BSN, BTBD3, BTBD6, BTBD8, BTBD9, BTN2A1, BUD13, BYSL, C11orf68, C11orf87, C11orf96, C12orf43, C14orf119, C17orf58,
C18orf32, C1orf198, C1orf21, C1orf216, C1QL3, C2CD2L, C2CD3, C2CD4A, C2CD4C, C2orf68, C2orf72, C3, C3AR1, C3orf80, C6orf120, C7orf25, C8orf44-SGK3, C8orf76, C9orf40, CA8, CAB39, CAB39L, CABIN1, CACNA1B, CACNA1C,
CACNA1D, CACNA1H, CACNA1I, CACNA2D1, CACNB1, CACNB4, CACNG2, CACNG4, CACUL1, CACYBP, CADM2, CADM3, CADM4, CADPS, CADPS2, CALCOCO2, CALN1, CALU, CAMK1D, CAMK1G, CAMK2A, CAMK2B, CAMK4, CAMKMT, CAMLG,
CAMSAP1, CAND2, CAP2, CAPN15, CAPRIN2, CAPS2, CARF, CASD1, CASKIN1, CASP2, CASP4, CASQ2, CASTOR2, CAT, CAV1, CAVIN2, CAVIN4, CBFA2T3, CBL, CBLB, CBLN4, CBR3, CBX1, CCDC102A, CCDC110,
CCDC112, CCDC134, CCDC144A, CCDC148, CCDC15, CCDC170, CCDC171, CCDC25, CCDC34, CCDC7, CCDC85A, CCDC91, CCDC97, CCN2, CCN4, CCN6, CCNE2, CCNO, CCP110, CCPG1, CCSAP, CCZ1, CCZ1B, CD151, CD200R1,
CD34, CD36, CD46, CDC16, CDC20, CDC42SE2, CDC7, CDCA2, CDCA7L, CDH10, CDH11, CDH2, CDH7, CDH8, CDK1, CDK17, CDK19, CDK2AP1, CDK5, CDK5RAP1, CDK5RAP2, CDKAL1, CDKL2, CDKL3, CDKN1C,
CDKN2C, CDKN2D, CDON, CDS2, CDYL, CDYL2, CEACAM6, CEBPG, CELA3B, CELF5, CELSR1, CEMIP, CEND1, CENPI, CENPK, CENPP, CENPS-CORT, CENPX, CEP104, CEP120, CEP126, CEP128, CEP170, CEP192, CEP295,
CEP350, CEP43, CEP57, CEP57L1, CEP63, CEP68, CEP70, CEP78, CEP85L, CEP97, CEPT1, CERCAM, CFAP206, CFAP36, CFLAR, CFP, CGN, CGNL1, CGREF1, CGRRF1, CHCHD1, CHCHD4, CHD6, CHD7, CHGA,
CHGB, CHL1, CHMP4A, CHMP4C, CHPF, CHRAC1, CHRDL1, CHRM1, CHRM3, CHST1, CHST10, CHST11, CHST12, CHST14, CHST15, CHST2, CHST6, CHSY1, CHSY3, CHTOP, CIBAR1, CILK1, CIMIP5, CIRSR, CISD2,
CIT, CKMT2, CLASP1, CLASP2, CLCN3, CLCN4, CLDN18, CLEC4E, CLGN, CLHC1, CLIC4, CLINT1, CLIP2, CLIP3, CLIP4, CLK2, CLK3, CLSTN2, CLSTN3, CLTB, CLTCL1, CLVS2, CMPK1, CMTM6, CMTR2,
CMYA5, CNDP1, CNKSR2, CNKSR3, CNOT11, CNOT2, CNOT9, CNPPD1, CNPY2, CNR1, CNTLN, CNTN1, CNTNAP4, CNTNAP5, COA5, COBLL1, COCH, COG1, COG4, COG5, COG6, COL15A1, COL16A1, COL1A1, COL1A2,
COL21A1, COL24A1, COL4A5, COL5A1, COL5A2, COL6A3, COL8A1, COLEC12, COLGALT1, COMMD10, COMMD3-BMI1, COMMD5, COMTD1, COPS4, COPS7B, COPS8, COQ10B, COQ5, COQ6, CORO1A, CORO2A, CORO2B, CORT, COX18, COX7B,
COX7C, CPLX1, CPLX2, CPNE2, CPNE6, CPQ, CPS1, CPSF2, CPT2, CRAMP1, CREB1, CREBBP, CREBRF, CRELD1, CRIP1, CRIP2, CRIPT, CRISP3, CRISPLD1, CRISPLD2, CRLS1, CRNKL1, CRTAC1, CRTAP, CRYAB,
CRYBG1, CRYBG3, CRYL1, CRYM, CRYZ, CS, CSAD, CSDC2, CSF3, CSNK2A1, CSNK2B, CSPG5, CSRNP3, CSRP2, CST3, CSTF2, CTBS, CTIF, CTNNA2, CTNNA3, CTNND2, CTNS, CTPS2, CTSD, CTSL,
CTTNBP2NL, CUBN, CUEDC1, CUL1, CUL2, CUL4A, CUL4B, CUL7, CWC15, CWC22, CWC27, CWF19L2, CX3CR1, CXCL8, CYB5R4, CYBB, CYBRD1, CYFIP2, CYP1B1, CYP46A1, CYP4V2, CYP4X1, CYP7B1, CYRIA, CYTH2,
DAAM1, DAND5, DAP3, DARS1, DARS2, DBI, DBNDD2, DCAF1, DCAF17, DCHS1, DCLK1, DCLK2, DCN, DCTN1, DCTN4, DCTN6, DCUN1D4, DCUN1D5, DCX, DDA1, DDB2, DDHD1, DDX1, DDX19B, DDX25,
DDX39B, DDX42, DDX46, DDX49, DDX50, DDX6, DDX60, DDX60L, DECR1, DELE1, DENND4A, DENND4C, DENND5B, DEPDC1, DEPDC1B, DERA, DERL2, DERPC, DET1, DFFB, DGAT1, DGCR8, DGKA, DGKB, DGKI,
DGLUCY, DHX16, DHX29, DHX40, DHX57, DIMT1, DIP2A, DIP2C, DIPK1A, DIPK2B, DIRAS1, DIRAS2, DIRAS3, DIS3, DLAT, DLC1, DLG2, DLG4, DLGAP2, DLGAP5, DMAP1, DMD, DMRTA2, DMTF1, DNAAF11,
DNAAF9, DNAH7, DNAJA3, DNAJA4, DNAJB1, DNAJB5, DNAJB7, DNAJC10, DNAJC11, DNAJC12, DNAJC14, DNAJC2, DNAJC5, DNAJC6, DNAJC7, DNAL1, DNASE1, DNER, DNHD1, DNM3, DNMT3A, DOCK11, DOCK3, DOCK4, DOCK6,
DOCK8, DOK5, DOK6, DOP1B, DPF2, DPF3, DPH7, DPP10, DPP6, DPY19L1, DPY19L2, DPY19L3, DPYD, DPYSL3, DPYSL5, DRD1, DRP2, DSCAML1, DSCC1, DSE, DSEL, DTD2, DTNA, DTNBP1, DUS4L-BCAP29,
DUSP11, DUSP8, DYM, DYNC1I2, DYNC1LI1, DYNLL1, DYNLT1, DYNLT2B, DZIP1, DZIP1L, DZIP3, E2F6, E2F8, E4F1, EBAG9, EBF1, EBF3, ECE2, ECI2, ECPAS, EDARADD, EDNRB, EEF1AKMT4-ECE2, EEF1E1-BLOC1S5, EFCAB11,
EFCAB13, EFEMP1, EFHD1, EFHD2, EFNB3, EGFL7, EGR3, EHD4, EID3, EIF1AD, EIF2A, EIF2AK3, EIF2B2, EIF2S3B, EIF3B, EIF3C, EIF4E3, EIF4EBP1, EIF4ENIF1, EIF4G3, EIF4H, EIPR1, ELAC2, ELAPOR2, ELAVL3,
ELF4, ELMOD1, ELOVL4, ELOVL7, ELP1, ELP2, EMB, EMC10, EMC6, EML2, EML5, EML6, EMP1, EMP2, EMX2, ENC1, ENDOD1, ENOPH1, ENOX2, ENPP2, ENSG00000125695, ENSG00000167807, ENSG00000173867, ENSG00000188223, ENSG00000196826,
ENSG00000203546, ENSG00000213204, ENSG00000241489, ENSG00000249209, ENSG00000250349, ENSG00000250644, ENSG00000254553, ENSG00000254706, ENSG00000255508, ENSG00000255639, ENSG00000255663, ENSG00000255872, ENSG00000256206, ENSG00000256349, ENSG00000256500, ENSG00000256646, ENSG00000256861, ENSG00000257341, ENSG00000257390, ENSG00000258465, ENSG00000258529, ENSG00000258539, ENSG00000258677, ENSG00000258790, ENSG00000258830,
ENSG00000258989, ENSG00000259522, ENSG00000259753, ENSG00000260914, ENSG00000261147, ENSG00000261732, ENSG00000261832, ENSG00000262560, ENSG00000264058, ENSG00000264187, ENSG00000265118, ENSG00000265303, ENSG00000266086, ENSG00000266997, ENSG00000267228, ENSG00000267261, ENSG00000267318, ENSG00000267561, ENSG00000268083, ENSG00000268643, ENSG00000269242, ENSG00000269590, ENSG00000269693, ENSG00000272741, ENSG00000272772,
ENSG00000272921, ENSG00000273167, ENSG00000273217, ENSG00000273259, ENSG00000279073, ENSG00000280893, ENSG00000281039, ENSG00000281348, ENSG00000281593, ENSG00000281938, ENSG00000282034, ENSG00000283149, ENSG00000283208, ENSG00000283228, ENSG00000283321, ENSG00000283761, ENSG00000283765, ENSG00000284057, ENSG00000284341, ENSG00000284461, ENSG00000284820, ENSG00000284952, ENSG00000284969, ENSG00000284989, ENSG00000285000,
ENSG00000285130, ENSG00000285253, ENSG00000285330, ENSG00000285505, ENSG00000285526, ENSG00000285542, ENSG00000285558, ENSG00000285708, ENSG00000285816, ENSG00000285827, ENSG00000285854, ENSG00000285897, ENSG00000285901, ENSG00000285942, ENSG00000285943, ENSG00000285953, ENSG00000285982, ENSG00000285991, ENSG00000286001, ENSG00000286235, ENSG00000286239, ENSG00000286268, ENSG00000287694, ENSG00000287856, ENSG00000288000,
ENSG00000288258, ENSG00000288520, ENSG00000288550, ENSG00000288637, ENSG00000288683, ENSG00000288684, ENSG00000288695, ENSG00000288698, ENSG00000288710, ENSG00000288721, ENSG00000288914, ENSG00000289360, ENSG00000289694, ENSG00000289697, ENSG00000289720, ENSG00000289724, ENSG00000290230, ENSG00000291313, ENTPD5, ENTREP2, EOMES, EPB41L3, EPB41L4A, EPB41L5, EPC1,
EPC2, EPCAM, EPGN, EPHA3, EPHA4, EPHA5, EPHA6, EPHB3, EPHX2, EPN2, EPOR, EPS8, ERAL1, ERAP1, ERBB4, ERBIN, ERC2, ERCC1, ERCC4, ERCC5, ERCC6, ERCC6L2, ERG28, ERI3, ERICH3,
ERLIN1, ERMN, ERMP1, ERO1B, ERP44, ESCO1, ESR1, ESRP2, ETFB, ETS1, ETV1, EVI2A, EVL, EVX2, EXD2, EXOC1, EXOC2, EXOC6, EXOC6B, EXOSC2, EXOSC3, EXOSC4, EXOSC9, EXTL3, F11R,
F13B, F2RL1, FAHD2B, FAIM2, FAM114A1, FAM114A2, FAM120B, FAM120C, FAM13B, FAM13C, FAM149B1, FAM161A, FAM162A, FAM169A, FAM171A1, FAM174A, FAM177A1, FAM204A, FAM20C, FAM219A, FAM219B, FAM234A, FAM24B-CUZD1, FAM3C, FAM43A,
FAM43B, FAM47E-STBD1, FAM76A, FAM89B, FANCD2, FANCI, FANCL, FAR2, FARP1, FASTKD1, FASTKD2, FASTKD4, FASTKD5, FAT3, FAXC, FBH1, FBLN1, FBLN7, FBXL16, FBXL17, FBXL19, FBXO16, FBXO22, FBXO31, FBXO34,
FBXO36, FBXO38, FBXO4, FBXO5, FBXO9, FBXW11, FBXW4, FBXW9, FCF1, FCHO2, FDFT1, FDX2, FERMT2, FERRY3, FEZ1, FGA, FGD6, FGF1, FGF14, FGF5, FGF9, FGFBP3, FGFR2, FGL2, FH,
FHOD3, FIBIN, FIG4, FILIP1, FILIP1L, FJX1, FKBP15, FKBP3, FKBP8, FKTN, FLCN, FLRT2, FLRT3, FLT1, FMC1-LUC7L2, FMN1, FMO2, FMOD, FNBP4, FNDC5, FOLR1, FOXF2, FOXG1, FOXO3B, FOXP1,
FOXP4, FRAT2, FREM2, FRMD4A, FRMPD3, FRRS1L, FRY, FRZB, FST, FSTL5, FTO, FUCA1, FUNDC1, FUNDC2, FUT9, FXYD3, FYTTD1, FZD1, FZD2, FZD3, FZD7, FZD8, G3BP1, G6PC2, GAB1,
GAB2, GABBR1, GABBR2, GABRA1, GABRA2, GABRA4, GABRB1, GABRB2, GABRB3, GABRG2, GABRR2, GAD1, GALNT1, GALNT17, GALNT8, GAMT, GAP43, GAPVD1, GAR1, GARNL3, GART, GAS1, GAS2L3, GAS7, GASK1B,
GATA2, GATM, GBF1, GBP2, GBX2, GCAT, GCC2, GCLM, GDA, GDAP1L1, GDAP2, GDPD5, GEM, GEMIN4, GET1, GET1-SH3BGR, GFAP, GFM2, GFPT2, GGA2, GGA3, GGCT, GGNBP2, GGPS1, GIGYF2,
GIMAP2, GIMAP7, GIN1, GINM1, GIPC1, GJA1, GJB6, GLB1, GLDN, GLIPR2, GLIS2, GLIS3, GLRA2, GLRA3, GLRB, GLRX, GLT8D1, GLUD1, GLUD2, GLYCTK, GMCL2, GMPPA, GMPS, GNA12, GNAI1,
GNAI2, GNAZ, GNB1, GNB4, GNB5, GNE, GNG11, GNG12, GNG4, GNG7, GNL3, GOLGA2, GOLGA6L9, GOLGA7, GOLGA8N, GOLGA8S, GOLM2, GOLPH3, GON7, GOPC, GPALPP1, GPAT3, GPATCH11, GPATCH2L, GPBP1,
GPC1, GPC3, GPCPD1, GPD1, GPD1L, GPIHBP1, GPM6B, GPN1, GPNMB, GPR137B, GPR137C, GPR139, GPR151, GPR153, GPR158, GPR162, GPR21, GPR22, GPR26, GPR27, GPR3, GPR37L1, GPR39, GPR4, GPR63,
GPR85, GPRASP1, GPRASP2, GPRASP3, GPRC5B, GPRIN1, GPRIN3, GPS2, GPSM2, GPT2, GRAMD1A, GRB10, GRB7, GREB1, GREM1, GRHL1, GRIA1, GRIA2, GRIA3, GRIA4, GRID2, GRIK3, GRIN1, GRIN2A, GRIN2B,
GRK3, GRK5, GRM1, GRM3, GRM5, GRM8, GRN, GRWD1, GSG1L, GSPT2, GSS, GSTCD, GTF2A2, GTF2B, GTF2E1, GTF2F2, GTF2H1, GTF2H2, GTF2H3, GTF2H5, GTF3C3, GTF3C6, GTPBP2, GUCY1A2, GUF1,
GULP1, GUSB, GYG1, GZF1, GZMA, H2AZ2, H2BC21, H3C4, H3C6, H4C6, HABP4, HACD2, HACE1, HADH, HADHA, HAPLN3, HAPLN4, HASPIN, HBEGF, HCFC2, HCN3, HDAC2, HDAC4, HDGFL3, HDX,
HEATR3, HEATR5A, HECTD2, HECTD4, HECW1, HELQ, HEMK1, HEPH, HERC4, HERPUD1, HEXIM1, HGD, HIF1AN, HIF3A, HIGD1A, HIP1, HIVEP3, HLA-B, HLF, HMG20A, HMGA1, HMGB3, HMGCLL1, HMGCS2, HMGN3,
HMGN4, HMOX2, HNRNPA1L2, HNRNPCL2, HNRNPH2, HNRNPLL, HNRNPUL2-BSCL2, HOOK3, HOXA11, HOXC10, HP, HPCAL4, HRH1, HRH2, HS3ST1, HS3ST5, HS6ST3, HSBP1L1, HSCB, HSD17B6, HSD17B7, HSDL2, HSP90AB1, HSPA1A, HSPA1L,
HSPA2, HSPBP1, HTR2A, HTR2C, HTR5A, HTRA1, HYAL2, HYLS1, IARS1, IBSP, ICAM1, ID2, ID3, ID4, IDH2, IDH3B, IDS, IER5, IFI6, IFNAR2-IL10RB, IFRD2, IFT22, IFT27, IFT56, IFT70A,
IFT70B, IFT80, IFT81, IGDCC3, IGDCC4, IGF2BP1, IGF2BP3, IGFBP2, IGFBP4, IGFBP7, IGFBPL1, IGFLR1, IGIP, IGLON5, IGSF9B, IKZF3, IKZF5, IL13RA1, IL17RA, IL17RB, IL1R1, IL1RAP, IL31RA, IL34, ILK,
IMMP1L, IMMT, IMP3, IMPA1, IMPACT, IMPDH1, INF2, ING1, INIP, INO80, INO80B, INO80B-WBP1, INPP4A, INPP5A, INPP5D, INSIG2, INTS2, INTS4, INTS6, INTS7, INTS8, INTS9, INTU, IPCEF1, IPMK,
IPO11, IQCJ-SCHIP1, IQGAP3, IQSEC3, IRAG1, IRF2BP1, IRF2BP2, IRX3, IRX5, ISL1, ISOC1, ISOC2, ITCH, ITFG1, ITGA11, ITGB5, ITGB6, ITGBL1, IVNS1ABP, JADE3, JAK2, JAKMIP2, JMJD6, JPT2, KALRN,
KANK2, KANK3, KANSL1, KANSL1L, KARS1, KAT14, KATNA1, KATNAL1, KATNBL1, KAZN, KBTBD11-OT1, KBTBD3, KBTBD6, KBTBD7, KCNA1, KCNA3, KCNB2, KCNC2, KCNC3, KCND2, KCNG1, KCNJ3, KCNJ8, KCNK1, KCNK2,
KCNMB4, KCNQ3, KCNS1, KCNT2, KCNV1, KCTD10, KCTD12, KCTD16, KDM1B, KDM2B, KDM3A, KDM4B, KDM5A, KDM5D, KDR, KEL, KIAA0319L, KIAA0408, KIAA0513, KIAA0586, KIAA1217, KIAA1549L, KIAA1586, KIAA1958, KIAA2012,
KIF11, KIF13B, KIF14, KIF1B, KIF20B, KIF2A, KIF3A, KIF3C, KIF5A, KIF5C, KIT, KIZ, KLF10, KLF11, KLF5, KLF7, KLF8, KLF9, KLHDC1, KLHDC2, KLHDC8B, KLHDC9, KLHL13, KLHL17, KLHL2,
KLHL20, KLHL24, KLHL29, KLHL31, KLHL36, KLHL41, KLHL7, KLHL8, KMT2E, KNDC1, KNG1, KNTC1, KRAS, KRIT1, KRR1, KRT1, KRT10, KRT222, KSR1, KSR2, KTN1, KY, KYNU, L2HGDH, LAMA2
